metanephric distal convoluted tubule development (GO:0072221)
Mus musculus, miEAA, GO Annotations indirect mature

microRNAs (8):
mmu-miR-760-3p, mmu-miR-1962, mmu-miR-344g-3p, mmu-miR-485-5p, mmu-miR-129-5p, mmu-miR-335-3p, mmu-miR-879-5p, mmu-miR-3470a
